GO term: AV node cell to bundle of His cell communication by electrical coupling
Species: Homo sapiens
Database: Gene Ontology annotations
Description: The process that mediates signaling interactions between an AV node cardiomyocyte and a bundle of His cardiac muscle cell by transfer of current between their adjacent cytoplasms via intercellular protein channels.
Identifier: GO:0086053
Synonyms: atrioventricular node cell to bundle of His cell communication by electrical coupling
Parent terms: is a cell communication by electrical coupling involved in cardiac conduction; is a AV node cell to bundle of His cell communication
Aspect: biological process
Evidence codes: IEA electronic annotation; IEP expression pattern; IMP mutant phenotype; ISS sequence or structural similarity; NAS non-traceable author statement

Genes annotated directly (3):
- GJC1 (gap junction protein gamma 1): involved in, ISS; IEA
- GJD3 (gap junction protein delta 3): involved in, IEA
- GJA5 (gap junction protein alpha 5): involved in, IMP PMID:22247482; IEA

Shown not to apply (2):
- GJC3 (gap junction protein gamma 3): involved in, NAS PMID:21742272
- GJD3 : involved in, IEP PMID:19168070
